mastocytosis
Rattus norvegicus, Rat Genome Database disease ontology annotations

A heterogenous group of disorders characterized by the abnormal increase of MAST CELLS in only the skin (MASTOCYTOSIS, CUTANEOUS), in extracutaneous tissues involving multiple organs (MASTOCYTOSIS, SYSTEMIC), or in solid tumors (MASTOCYTOMA).

Identifier: DOID:350
Synonyms: Mast Cell Disease; Mast-Cell Diseases; mast cell hyperplasia; Mastocytoses
Parent terms: is a skin disease; is a Connective Tissue Neoplasms; is a leukocyte disease
Child terms with annotated genes: systemic mastocytosis (3); cutaneous mastocytosis (2)
Evidence codes: ISO sequence orthology; ISS sequence or structural similarity

Genes annotated directly (6):
- Foxf1 (forkhead box F1): ISO from CTD PMID:18421012
- Il13 (interleukin 13): ISO PMID:19178408
- Il2rb (interleukin 2 receptor subunit beta): ISO PMID:21301182
- Il4r (interleukin 4 receptor): ISO PMID:23149659
- Il5ra (interleukin 5 receptor subunit alpha): ISO PMID:21762978
- Kit (KIT proto-oncogene receptor tyrosine kinase): ISO from CTD; ISO from OMIM; ISO from ClinVar PMID:10554798; 3 more

Further genes annotated to more specific terms (3):
Asxl1, Hmox1, Kitlg
